# diacylglycerol catabolic process

Organism: Canis lupus familiaris
Source: Gene Ontology annotations
Aspect: biological process
Evidence codes: IBA biological aspect of ancestor; IEA electronic annotation

The chemical reactions and pathways resulting in the breakdown of diacylglycerol, a glyceride in which any two of the R groups (positions not specified) are acyl groups while the remaining R group can be either H or an alkyl group.

Genes annotated directly (4):
- DAGLA (diacylglycerol lipase alpha): involved in, IBA; IEA
- DAGLB (diacylglycerol lipase beta): involved in, IBA; IEA
- APOA2 (apolipoprotein A2): involved in, IEA
- AADAC (arylacetamide deacetylase): involved in, IBA; IEA

Identifier: GO:0046340
Synonyms: diacylglycerol breakdown; diacylglycerol catabolism; diacylglycerol degradation; diglyceride catabolism
Parent terms: is a diacylglycerol metabolic process; is a acylglycerol catabolic process
